# PMC9338313-41467 2022 32034 MOESM4 ESM.xlsx-Proteins Enriched Upon HS-Supplementary Data 1 HSF1-interacting Proteins Enriched Upon Heat Shock MAP3K14

Organism: Homo sapiens
Source: Enrichr library Rummagene kinases
Set type: gene sets mined from supplementary tables of open-access papers
Resource: https://rummagene.com/

Genes (239):
AASDHPPT, ACACA, ACBD3, ACSL3, ADRM1, AKR1C1, AKR1C2, AKR1C3, AKR1C4, ALPL, ANXA11, ANXA4, ANXA5, AP1G1, ARAF, ARFGAP2, ATP2C1, ATP6V1A, BCL9L, CAD, CC2D1A, CCDC43, CCT5, CCT6A, CDC16,
CHAF1B, CHCHD3, CHD4, CHERP, COG1, COPA, COPB2, COPG1, CPSF1, CPSF6, CREBBP, CRMP1, CSNK1A1, CTNNBL1, CTPS1, CWC15, DCTN1, DDX17, DDX18, DDX3X, DDX5, DMAP1, DNAJB4, DNAJC8, DPYSL3,
EDC4, EEF1A1, EEF1A1P5, EEF1D, EFHD2, EIF3M, EIF4A3, EIF4G1, EIF6, ELAVL1, EP300, EP400, ERC1, ETFB, EXOC4, FASN, FDPS, FLII, FLNA, FSCN1, FUBP1, G3BP2, G6PD, GATAD2A, GMPS,
GOLGA2, GOLGA3, GOLGA5, GOLGB1, GTPBP4, HDLBP, HIBCH, HLTF, HNRNPA2B1, HNRNPD, HNRNPH1, HNRNPL, HRNR, HSP90B1, HSP90B2P, IARS1, IMMT, IPO7, IPO8, IRF2BP1, ITIH4, KARS1, KDM1A, KDM2B, KHDRBS1,
KIF2C, KIF4A, KIF4B, KLHL21, KPNA1, KPNA2, LAMB1, LENG1, LIG3, LIMCH1, MBNL2, MDH1, MDH2, MED14, MED20, MED23, MED24, MED27, MGA, MISP, MORC2, MOV10, MPO, MSN, MTA2,
MYOF, NAT10, NCAPH, NDC1, NEK7, NOL6, NOL9, NOP56, NSF, NUCLEOLIN, NUDC, NUFIP2, NUP107, NUP205, NUP210, NUP85, NUP88, OSTF1, PA2G4, PCID2, PDCD6IP, PFAS, PGD, PGP, PHF5A,
PHGDH, PLK1, POLR2A, POLR2B, PRPF8, PSMC1, PSMC3, PSMD12, PSMD2, PTBP1, PTPN23, PTPRF, PUM1, RAB5C, RAD50, RBM10, RBM7, RBMX, RC3H2, RFC3, RNF40, RPL13, RPL37A, RPL37AP8, RPL8,
RPL9, RPS24, RPS27A, RUVBL1, RUVBL2, SAFB2, SAP18, SCYL1, SEC13, SEC16A, SEC22A, SEC22B, SEC24B, SEC24C, SEC31A, SEC61A1, SF3A3, SF3B1, SF3B2, SFPQ, SKIC3, SLC25A13, SMC4, SMC6, SMCHD1,
SNRNP200, SNRNP40, SNTB2, SNX1, SRP68, SRSF9, SSRP1, SSU72, STX5, SUGT1, SUPT6H, SYNE2, TBC1D15, THBS4, TPX2, TRIM16, TRIM16L, TRIM24, TRIM29, TRIM33, TRIP11, TRIP6, TRRAP, TTC9, TUBB4B,
TXLNG, TYMS, UCHL5, UGDH, USP5, USP7, VPS26A, WIZ, YARS1, ZBTB45, ZC3H14, ZFR, ZNF326, ZNF687

Study: PMC9338313
